# Anoxic-Ischemic Encephalopathy

Organism: Homo sapiens
Source: DisGeNET, curated associations
Class: Disease or Syndrome

Associated genes (5):
- HIF1A (hypoxia inducible factor 1 subunit alpha): score 0.30; CTD; 1 papers
- IRAK1 (interleukin 1 receptor associated kinase 1): score 0.30; CTD; 1 papers
- NOS2 (nitric oxide synthase 2): score 0.30; CTD; 1 papers
- VEGFA (vascular endothelial growth factor A): score 0.30; CTD; 1 papers
- IRAK4 (interleukin 1 receptor associated kinase 4): score 0.30; CTD; 1 papers

UMLS: C0752305
